# nitric oxide biosynthetic process

Organism: Homo sapiens
Source: Harmonizome dataset GO Biological Process Annotations 2023
Set type: biological process
Association: gene-biological process associations from curated gene annotations
Measurement: association by literature curation

The chemical reactions and pathways resulting in the formation of nitric oxide, nitrogen monoxide (NO), a colorless gas only slightly soluble in water. (Gene Ontology, GO_0006809)

Genes (16):
AKT1, ARG2, CYB5B, CYB5R3, CYP1B1, DDAH2, GCH1, GCHFR, MTARC1, MTARC2, NOS1, NOS2, NOS3, NQO1, SLC7A6, SPR

Link: http://amigo.geneontology.org/amigo/term/GO_0006809
